Organism: Homo sapiens
Source: miEAA, miRPathDB GO Molecular function mature

microRNAs (11):
hsa-let-7b-5p, hsa-miR-193b-3p, hsa-miR-3115, hsa-miR-3173-3p, hsa-miR-324-3p, hsa-miR-331-3p, hsa-miR-548at-5p, hsa-miR-615-3p, hsa-miR-6891-5p, hsa-miR-744-5p, hsa-miR-99a-5p

microRNA set: ATP-dependent helicase activity
